# ZSCAN1 (zinc finger and SCAN domain containing 1)

Organism: Homo sapiens
Source: ChEA3 tissue library, breast
Content: genes co-expressed with the factor in samples of this tissue

Co-expressed genes (300):
HNRNPDLP4 RP11-347H15.6 TOMM22P3 OR10B1P RP11-113D6.3 PRSS3P5 SYF2P1 RP11-788A1.1 CTBP2P3 IFNA5 WBP1LP11 AC016696.1 RPL12P45 IGHV3-54 TSEN15P3 RP11-12D5.3 RP11-158C21.2 PITX3 RP11-457P14.6 KRTAP9-12P HTR1A RPL12P40 FTLP16 RPL30P6 MYO1H
ZACNP1 FKBP4P8 KRTAP12-4 RP1-144C9.2 SLC6A18 RP11-758I14.2 RP11-643N23.2 SDHCP1 OR5F2P JPH3 RP5-1014O16.1 LETM1P2 AC006326.3 RP4-620E11.5 SLC22A11 CNN2P1 REM2 AC114783.1 RP11-350E12.5 SLC66A2P1 NAP1L4P2 H1-7 OR7E97P RP11-136I13.1 SOX21
RPL23AP3 KCNV2 CHCHD4P5 PPY RPL6P2 OR7A10 CLIC4P3 IL27 KRTAP10-12 CD300C TEX44 OR2J3 RP6-29D12.2 CFL1P8 OR51A5P KRT3 OR13J1 OR10H5 RP11-139E19.2 KRT18P14 PSMA3P1 HMGN2P21 GLRA4 GPHB5 MTND4P8
OR6C75 RP11-368M16.6 PRM2 TRGV5P GEMIN8P3 RPL17P35 ACTL7A GSTM2P1 FKBP4P7 RP11-328P23.2 OR5M3 TSEN2P1 KRT35 RPL23AP83 RP11-320P11.1 TMEM59L ERVW-2 RP11-832N8.1 GK2 DEFT1P AC005255.6 RPL36AP33 MYBPC3 RP11-566K19.8 SLC5A11
TRBV7-2 CYCSP44 RPL12P18 TRBV29OR9-2 RP4-673D20.3 RABGEF1 PRM3 ADGRB2 RP11-216M21.8 CYCSP40 ASIP CNIH2 LRRC3C CDH16 STOML1 PAICSP2 PHOX2A TMEM38A FAM25BP RP11-629P16.1 SLC29A4P1 AL356806.3 LCN8 OR2AG2 OR6L1P
ZNRF4 RP11-388E23.3 RP11-160N1.8 RP11-535I24.2 PRPF40B GS1-388B5.3 C20orf202 APOBR ATP6V1E1P1 CTD-2021A8.2 RPN1 SLC25A5P9 RAB6B NYNRIN SPATA31F3 SUPT20HL1 RP11-374M1.10 RPSAP65 MAPKAPK5P1 OR7H1P OR7E154P RP11-336N8.2 RP11-767C4.1 OR7E19P SOX3
OR8D2 MBL3P SCRT1 DPF1 TNP2 MAGEE2 TRBV10-3 RP11-203F10.1 TNFRSF8 C11orf87 CTD-2571E19.3 OR14K1 CTD-2195M18.2 KIR2DS4 RP11-415K20.1 OR9Q2 ESPNL RP11-340I6.5 NKX6-1 SAGE3P RP11-561N12.5 CD40 FTLP4 QRFP RPL12P43
RPS17P8 SLX9P3 EGLN1P1 TRBV20OR9-2 KIF4B SLC6A2 SLC25A47P1 RP11-146D12.5 TARS2P1 YPEL4 FGD2 CYP11B2 CCM2L CTD-2026D23.1 RP11-364M6.1 RPL23AP72 PPP2R2B CDV3P1 GPR148 SRRM4 OR8R1P OR51V1 MAFA DKKL1P1 AC012354.8
RP11-1166P10.6 SIGLEC20P GAST ABCC6P2 SCN2B BSN CICP11 IGHV1-24 RP4-756H11.4 CDRT15 TRIM60P19 RP11-555K2.2 RPL35AP35 RP11-77O7.1 DBX1 PHKG1P2 SIGLEC1 BHLHE23 ALG1L12P RP1-319M7.2 CHCT1 DNAH17 ABC12-47964100C23.1 HGH1 TEX26
USP17L5 RPL23AP41 VPS37D RUNDC3B ARF1P3 PAICSP3 PROK1 RP1-95L4.4 NPAS4 RPS2P1 RP4-593M8.1 RPL23AP12 RP11-478C1.8 NTN1 ERP29P1 GPC5 RP11-814E24.3 TRBV11-3 RP11-613E4.4 RP11-344N17.12 OR2Y1 FAM153CP CTD-2587H24.1 FAM166AP10 ATP5MC2P1
DOCK11P1 ASMT RCC2P4 TMEM179 TEX13D TPT1P8 RP11-568K15.2 LUZP2 SUMO2P3 SLC22A25 ALX1 SOX8 PCMTD1P2 RP11-219H23.2 ANKRD23 RP11-86K22.1 NTRK1 RP11-497H16.7 OR8A1 GARIN5B HMGB3P23 DGKG RP11-385J1.3 SLC25A6P1 WAS
AC118758.1 RP11-740N7.4 RP11-639F1.3 RP11-149F8.4 ABHD17AP9 OR51T1 CCDC63 PRDM10 OR7A15P SDSL DOC2GP GPR142 HRK KASH5 OR1E1 GHRHR CD4 OR4C11 RP11-589C21.2 ISM2 OR10Q2P OR1S2 RPL5P11 CIB4 LEFTY2
